Relations of Homo sapiens SMOX in curated interaction databases, through Pathway Commons

SMOX interacts with ALDH1A3 (IntAct/BioGRID) [PMID 28514442, 33961781]; CCT2 (IntAct/BioGRID) [PMID 28514442, 33961781]; CCT3 (IntAct/BioGRID) [PMID 28514442, 33961781]; CCT6B (IntAct/BioGRID) [PMID 28514442, 33961781]; FLNC (IntAct/BioGRID) [PMID 28514442]; HERC1 (IntAct/BioGRID) [PMID 28514442, 33961781]; HNRNPH1 (BioGRID) [PMID 26760575]; HSPA5 (IntAct/BioGRID) [PMID 30021884]; MCPH1 (BioGRID) [PMID 29150431]; PRPH (BioGRID) [PMID 33961781]; TRIM25 (BioGRID) [PMID 29117863].